Transcription factor: NRG1 (transcriptional regulator NRG1)
Species: Saccharomyces cerevisiae
Database: TFLink, small- and large-scale evidence

Targets (426):
AAC1, AAD3, ACA1, ADD66, ADE1, ADH7, ADK2, AFG2, AGA2, AGP1, AGP2, AGP3, AIM17, AIM19, AIM34, AIM36, ALD3, ALD4, ALT1, ALT2, APD1, APT2, AQR1, ARG80, ARI1,
ARL3, ASG7, ATH1, ATP15, ATP16, ATP17, ATP18, ATP2, ATP20, ATP3, ATP4, ATP5, BDH1, BER1, BOP2, BSC5, CAB4, CAF130, CAJ1, CBT1, CCP1, CCS1, CCW22, CDC21, CDC6,
CFD1, CKS1, CLB1, CLB4, CLC1, CMK2, CNN1, COX16, COX4, COX5A, COX5B, COX6, COX7, COY1, CRC1, CRM1, CRP1, CTR3, CTT1, CUP1-1, CUP1-2, CUP2, CUP9, CUR1, CWC22,
CWP1, CYB2, CYB5, CYC1, CYC7, DAL3, DBF4, DCP1, DDI1, DEF1, DIA1, DIA4, DIP5, DIT1, DIT2, DLD3, DOG2, DSF1, ECM13, EDC2, EHT1, ELO1, EMP47, ENA1, ENB1,
ERC1, ERG20, ERG26, ERG28, ERG4, ERR3, ETT1, FAF1, FAS2, FCF1, FCY1, FET3, FET4, FLO1, FLO10, FLO11, FLO9, FMC1, FMP16, FMP27, FMP48, FRE2, FRE4, FTR1, FUN26,
FUS1, FYV10, GAC1, GAL1, GAL10, GAL7, GAT2, GAT3, GAT4, GEP3, GID8, GIM5, GLC3, GLY1, GNP1, GOR1, GPI17, GPT2, GPX2, GSP2, GSY1, GTR1, GUP2, HAP4, HEM13,
HER1, HHT1, HIS3, HIS6, HMS1, HOR7, HSP12, HXK1, HXT1, HXT11, HXT12, HXT13, HXT14, HXT15, HXT16, HXT2, HXT6, HXT9, ICS2, ICS3, ICT1, ICY1, IDH2, IES5, IES6,
IGD1, IGO1, IMA2, IMA3, IMA4, IMA5, IME1, IME2, IMP2, IMP2', INH1, INM2, IRA2, ISM1, ISU2, JID1, LAM4, LCL1, LDS1, LIN1, LIP1, LRG1, LSM1, LSM3, LSM5,
LSP1, MAK32, MCH2, MCH5, MCR1, MDG1, MDM31, MDY2, MED11, MEP3, MET14, MFA1, MGA1, MGM101, MIC19, MIG3, MIX14, MMS4, MNN1, MNT4, MOD5, MOT3, MRP8, MRPL32, MRPL33,
MRPL35, MRPL7, MRPS17, MRPS18, MRX12, MSS1, MTC3, MTH1, MYO1, NCE102, NCE103, NDE1, NDI1, NET1, NGL1, NNF1, NPR2, NRG1, NRG2, NUP42, NUR1, NYV1, OCH1, ODC1, OPI10,
OPY1, ORT1, OSH2, OYE2, PAU12, PAU20, PCK1, PCL1, PCL5, PDR1, PDR11, PDR12, PDR16, PDR17, PDR18, PDR5, PDR8, PET117, PET9, PEX14, PEX2, PGM2, PGU1, PHM7, PHO11,
PHO12, PHO23, PHO5, PHO84, PHO89, PMA2, PML39, PMR1, PNS1, PPM1, PPZ2, PRB1, PRI2, PRM1, PRM10, PRM4, PRM5, PRM9, PRP22, PRP3, PRY1, PRY3, PSK1, PTR2, PUT4,
PYC1, PYK2, QCR2, RAD23, RAD55, RAM1, RAP1, RAS1, RCF2, RCN2, RCR1, REC104, RFC3, RHO3, RIP1, RLM1, RMI1, ROY1, RPA34, RPC34, RPI1, RPL22B, RPL43B, RPL7A, RPL8A,
RPL9A, RPM2, RPS4A, RPS7B, RQC1, RRM3, RSB1, RSF2, RSM10, RTC2, RTC6, RTS3, RUB1, RUP1, SCT1, SDH5, SDP1, SEC12, SEC72, SED1, SED5, SFC1, SFG1, SFL1, SGA1,
SHC1, SHE10, SIR1, SKG3, SKN1, SLH1, SMB1, SMF1, SMT3, SNO3, SNQ2, SNZ3, SOF1, SOK2, SOL4, SOR1, SOR2, SPC25, SPO20, SPP41, SRN2, SSA1, STL1, SUC2, SVS1,
SWH1, SWI1, SYC1, TAF8, TAT1, TBS1, TCB2, TDA1, TDA6, TDA8, TIF34, TIM9, TIP1, TIP20, TIP41, TIR1, TMC1, TOP2, TPO3, TPO4, TSC10, TUF1, TY2A-LR1, TY2B-LR1, TYR1,
UBC6, URA3, USV1, UTR2, VAM7, VHR1, VIK1, VMA2, VMA4, VMA8, VPS25, WSC4, WTM1, WTM2, XBP1, YAP1, YAP6, YAP7, YCK1, YEF1, YHK8, YPS3, YPT10, YPT6, ZPS1,
ZRT1
